EVX2 (even-skipped homeobox 2)
Homo sapiens, ChEA3 tissue library, ovary

Content: genes co-expressed with the factor in samples of this tissue

Co-expressed genes (300):
DUXAP6, RPL41P2, GDA, GS1-184P14.2, RP11-34P1.2, CATSPERZ, PPME1, PRDM13, ZNF714, RP11-82H13.2, COX6A1P2, CH507-145C22.2, RP11-216M21.4, PSG9, GALC, AP000936.1, TRIM58, COCH, NKX2-1, SEPTIN10, OTOP2, SSTR5, NEFHP1, RPL36AP15, PM20D2,
NEFH, OXTR, SFTA3, YIPF6, HSPA9P1, LA16C-349E11.1, SLC25A3, BARHL2, RAP1GAP2, MEIOC, IL18, ZNF431, BUB1, HSPB2, PSPC1P2, HMGN1P35, LY6K, FDX1P1, GABRA5, UBE2J1, TMPO, GS1-259H13.13, RPL23AP97, SOX1, MICOS10P3,
ELOVL2, XAGE1B, HSPA13, C9orf40, RP11-187C18.4, CRY1, CTD-2073O6.1, TCP11, PLEKHG4, MTCO3P39, CLIC4, ACER3, GNGT2, PTK2, RPS3A, HMGN2P6, RP11-761N21.2, CLUHP5, HACD3, CRYM, HMGB3P13, HIGD1AP1, LIMA1, FHL2, PSMA2P3,
DLX4, NKX3-2, FAM241B, RHOBTB3, AHRR, PGC, CTD-2054N24.1, ESX1, NETO2, GVINP2, MTCO1P48, ARL17A, CTPS1, TMEM263, AC091654.7, GAL3ST1, UBE2G1, SEMA3D, MRPL30, CLIC4P3, TMEM185B, PRODH, AMOTL2, YWHAQ, CDK2,
DHX40, RP11-520P18.1, HSPE1P3, GINS3, HAPLN2, GULP1, HNRNPF, SNRPFP1, GUCY2EP, RPL38P4, UCHL1, KLHDC7A, SMIM13, ANKRD63, CCNB1IP1, HOXD13, RP11-111F5.2, NPW, RP11-45P15.2, GXYLT1P6, RANP1, AD000091.3, RPS10, STEAP1B, KCNJ16,
NLRP10, OR2T8, GLRXP3, ATP5F1AP1, LYPLA1, NEURL1, SIGLEC21P, VDAC3, FXYD2, RP11-215A19.2, SYNGR3, RP11-192N10.2, EEF1A1P6, PPP1CC, TMA16P1, AL031664.1, HMSD, BAIAP2L2, PTPRM, MYL6P1, ANKRD20A10P, RP11-85G20.2, MTND2P13, TEX19, MBIP,
RBP3, PRAME, RP11-641D5.1, FAR1, AK3, MOAP1, GDI2P1, FEZ2, GAS2L3, CEACAMP5, UHRF1, RAB9B, RP11-345J13.1, CIAO1, CFL2, UNG, HBQ1, OR51B3P, FMN2, OBSCN-AS1, PPIAP3, NID2, ACTR3, BEX1, BTBD1,
CCDC177, RFLNB, CYP2C60P, PURG, PDE12, RPS6, GABRG3, EPHB1, ESPNL, RP4-641G12.4, BFSP1, TUBB4AP1, CDH16, RP11-170N16.1, CCM2L, RP11-451F20.1, DENR, MAEA, PADI3, MRPL15, GNAQ, CH507-236L23.2, CH507-338C24.2, PPIAP9, ABCB1,
TTL, DPH1, ACTR3P2, BRF2, MPTX1, C1DP1, DFFA, ATP5F1C, CORO1C, DBF4, CS, MRPS11P1, TSLIG2, RPL9P8, DUSP3, DNA2, AC108463.2, QRFPR, PTPN9, FXYD6-FXYD2, MTND5P23, SNRPB, HNRNPA1P9, EGLN1, AC007325.2,
NANOGNBP2, RPL31, DENND2A, RCC1, MTND2P20, RP5-1009N12.1, AJUBA, RPS3AP9, CDC27, FABP5P7, ABHD17B, RP11-466H18.1, MTCYBP15, MAD2L1, SLC1A1, HAUS6, STMN1, MRS2, NUP54, TCF24, RP11-544O24.2, PADI1, DCK, RNF145, DEGS1,
MTND6P21, CNBP, SCYL2, CAVIN2, OTP, AC009133.22, SOCS4, NAE1, FGFR1, RARRES2P2, SYNCRIP, EZH2, CTBP2P3, GKN1, RNF157, EFNB1, RBM24, RP11-39H3.1, GDI2, HNRNPA1P8, MTND5P29, FBXO9, KLHDC2, CTA-85E5.6, MKRN2,
CLDN2, GLO1, AC007875.2, DUXAP4, OR10A6, PAFAH1B1, SULT1C4, CT476828.21, CT476828.5, MTND2P19, FABP5P1, ELOVL4, DLAT, MRPL3, TOMM20, CSNK2A1, AK2, RAP1B, RP11-605F14.2, G3BP1, CCNYL2, RP11-304F15.5, ABCE1, KRT18P47, DDX18
